Organism: Mus musculus
Source: miEAA, miRWalk Organs mature

microRNAs (3):
- mmu-miR-100-3p
- mmu-miR-130a-3p
- mmu-miR-100-5p

microRNA set: Arteries
